TAF14
Saccharomyces cerevisiae, YeastEnrichr library PPI Hubs BioGRID 2018

Set type: interaction partners of the named gene

Genes (119):
ACT1, APE4, ARP4, ARP5, ARP7, ARP8, ARP9, BFR1, CDC73, clpB, CMR1, CSE2, DHH1, DSN1, DUN1, GAL11, GCN4, HAP4, HHF1, HHF2, HHT1, HHT2, HTA1, HTB1, IES1,
IES2, IES3, IES4, IES5, IES6, INO80, MCX1, MEC1, MED1, MED11, MED2, MED4, MED6, MED7, MED8, MMS22, MOT1, MUS81, NAB2, NHP10, NUT1, NUT2, ORC1, PDE2, PDP3,
PGD1, PRE7, RFA1, RGR1, RNQ1, ROX3, RPB10, RPB11, RPB2, RPB3, RPB4, RPB5, RPB7, RPB8, RPB9, RPC10, RPC82, RPN11, RPO21, RPO26, RTR1, RTT102, RVB1, RVB2, SAP185,
SAS3, SBP1, SGF73, SIN4, SMT3, SNF11, SNF12, SNF2, SNF5, SNF6, SPT10, SPT15, SPT21, SPT5, SPT7, SRB2, SRB4, SRB5, SRB6, SRB7, SRO9, SSB2, STH1, SWI1, SWI3,
SWR1, TAF1, TAF10, TAF11, TAF12, TAF13, TAF2, TAF3, TAF4, TAF5, TAF6, TAF7, TAF8, TAF9, TFB4, TFG1, TFG2, TPK2, YNG1
